# PMC4322992-oncotarget-05-12111-s002.xlsx-C DOXO TNF UP-Doxo Tnf

Organism: Homo sapiens
Source: Enrichr library Rummagene signatures
Set type: gene sets mined from supplementary tables of open-access papers
Resource: https://rummagene.com/

Labelled up (424):
ABCA1, ABTB2, ACTA1, ACTA2, ADA, ADAD2, ADCY5, ADGRB2, ADGRE1, ALDH1A3, AMIGO3, AMPD3, ANK1, AOC3, AP3B2, APBA3, APOBR, APOL6, ARC, ARTN, ASPRV1, ASS1, ATF3, ATP2C2, ATP6V1C2,
AUTS2, B4GALT1, BAIAP2, BIRC3, BMP6, BTG2, C1S, C3, C8G, CABYR, CCDC3, CCL2, CCL5, CCM2L, CCN2, CCNE1, CCNJ, CD83, CDC42EP3, CDKN1A, CDKN1C, CEP104, CFAP184, CFB, CGN,
CHST5, CHST6, CIITA, CITED4, CLDN1, CLIP2, CNKSR3, COTL1, CRIM1, CSRNP2, CTSL, CTSS, CTSV, CXCL12, CXCL14, CXCL16, CYLD, CYP4B1, CYRIA, DACT3, DEPP1, DHDH, DHRS3, DIO3, DLX2,
DMRTC1, DMRTC1B, DPYSL4, DRC10, DUSP5, E2F7, EBI3, ECE1, EDN2, EFCAB10, EFNB1, EGLN3, EGR1, EGR2, ELL2, ENOX1, EOMES, EPAS1, EPHA2, EPHX1, EPPK1, ERFE, ERICH5, ERO1B, ESPN,
ESPNL, EXOC3L4, FAM209A, FAM209B, FAM222A, FAM43A, FAM78A, FAM90A1, FAM90A10, FAM90A12, FAM90A13, FAM90A14, FAM90A15, FAM90A16, FAM90A17, FAM90A18, FAM90A19, FAM90A20, FAM90A22, FAM90A23, FAM90A24, FAM90A26, FAM90A27P, FAM90A2P, FAM90A5,
FAM90A7, FAM90A8, FAM90A9, FAS, FBN1, FDXR, FES, FGD6, FGF18, FHOD3, FLT3, FOS, FOSL1, FOXC1, FSCN1, FSTL3, FZD8, FZD9, GADD45A, GADD45B, GAL, GARIN1B, GBP1, GBP2, GBP3,
GBX2, GCH1, GDF15, GFPT2, GGTA1, GJB2, GLDC, GLIPR2, GLS, GLS2, GNB4, GPR87, GPRC5B, GRIN2C, GSG1L, HAS3, HBEGF, HCST, HEG1, HERC6, HES2, HFE, HOXB9, HOXD1, HOXD8,
HS3ST1, HSD11B2, ICAM1, ICAM5, ICOSLG, IFFO2, IFI27, IFI27L1, IFI27L2, IFI30, IFIH1, IGFALS, IKBIP, IKBKE, IL15, IL15RA, IL17C, IL17RB, IL20RA, IL27RA, IL6, INPP1, INPP5D, INSM2, INSYN2A,
IRF1, IRF7, IRX2, ISG20, ISM1, ITGAM, ITGAX, ITGB8, JAG1, KANK3, KBTBD8, KCNB1, KCNE2, KCTD1, KCTD13, KCTD5, KLHL15, KLHL5, L3MBTL3, LACC1, LAMA3, LAMB3, LAMC2, LAMP3, LAT2,
LIF, LIMD2, LOXL2, LRP12, LRRC17, LSMEM1, LTB, MAF, MAFB, MAFF, MGARP, MIA, MICAL2, MROH8, MSX1, MYO10, NACC2, NANOS1, NCF1, NCF1B, NCF1C, NEURL3, NFE2L3, NFIX, NFKB2,
NFKBIE, NHSL1, NKX3-1, NOTCH1, NPHS1, NPL, NPPC, NPTX1, NTN1, NTN4, NUAK2, NUTM2A, NUTM2B, NUTM2D, NUTM2E, NUTM2F, NUTM2G, NXF1, NXN, OAF, OAS3, OASL, OLFML2A, ONECUT2, OPTN,
OSM, OSTM1, OVOL1, OXTR, PARP14, PDE2A, PGBD5, PGLYRP2, PGLYRP4, PHLDA2, PHLDB2, PIM2, PLA2G4C, PLAU, PLEKHA4, PLEKHO2, PLK3, PMAIP1, PNPLA3, POLH, POLR2A, POPDC2, POU3F1, PPP1R14C, PRDM15,
PRICKLE2, PRKAR2B, PRRG4, PRRX2, PSMB9, PSTPIP2, PTGES, PTPRH, PXYLP1, RASD1, RASL11A, RASSF4, RBM38, RBPMS2, RCAN1, RDH10, RELB, RFLNB, RGCC, RGMA, RGS16, RGS2, RGS20, RHBDF2, RHCG,
RIGI, RND1, RNF122, RPS6KA2, RTL5, RUNX2, S100A8, S100A9, S1PR2, SACK1A, SACK1F, SAT1, SDC4, SDCBP, SEC14L2, SERPINA3, SERPINA5, SERPINB8, SERPINB9, SERPINC1, SERPINE2, SESN2, SGK1, SH2B3, SHANK3,
SHISA2, SIM2, SIRPA, SLC13A3, SLC16A9, SLC2A6, SLC30A1, SLC4A11, SLC51A, SLC5A3, SLC5A5, SLC6A19, SLC6A8, SLC8A3, SLC8B1, SLCO4A1, SLFN5, SMOX, SMPD3, SMTNL2, SNAI1, SOD2, SOX9, SPATA18, SPHK1,
SPSB1, STAT5A, STOM, STYK1, SUSD6, SYNM, TAP1, TESC, TEX14, TFPI2, TGFA, TGM2, THBD, TLCD1, TLR2, TLR5, TMCC2, TMEM121B, TNFAIP2, TNFAIP3, TNFAIP8, TNFRSF10A, TNFRSF10B, TNFRSF10C, TNFRSF10D,
TPPP3, TRAF3, TRIM47, TRPV1, UBD, ULBP1, ULBP2, ULBP3, UNC5B, UNKL, UPK3A, UPP1, USP43, VDR, VWCE, VWF, WDFY4, WNT4, ZC3H12C, ZCCHC24, ZFP2, ZFTA, ZMYND15, ZNF469

Study: PMC4322992
